microRNA set: Negative regulation of FGFR3 signaling
Species: Homo sapiens
Database: miEAA, miRPathDB Reactome mature

microRNAs (25):
hsa-miR-4643 hsa-miR-653-5p hsa-miR-548b-3p hsa-miR-96-3p hsa-miR-584-5p hsa-miR-301b-3p hsa-miR-2054 hsa-miR-6846-3p hsa-miR-7973 hsa-miR-140-5p hsa-miR-376c-3p hsa-miR-378a-3p hsa-miR-454-3p hsa-miR-3666 hsa-miR-4295 hsa-miR-550a-3p hsa-miR-6716-5p hsa-miR-100-5p hsa-miR-9-3p hsa-miR-7109-3p hsa-miR-301a-3p hsa-miR-433-3p hsa-miR-6859-3p hsa-miR-130a-3p hsa-miR-92a-1-5p
